Organism: Homo sapiens
Source: Harmonizome dataset GeneRIF Biological Term Annotations
Set type: biological term
Association: gene-biological term associations from literature-supported statements describing functions of genes
Measurement: association by literature curation

Genes (354):
ABCA1, ABCB1, ABL1, ACADS, ACOD1, ACTG2, ADAM10, ADAM17, ADAM8, ADAM9, ADAMTS4, ADIPOQ, ADM, AGER, AGT, AGTR1, AHSP, AKR1B1, AKT1, ALB, ALKBH8, ALOX5, ANGPT1, ANGPTL4, APEX1,
APP, AR, ARHGEF7, ATM, BAK1, BAX, BCL2, BCL2L1, BCL2L11, BCL2L2, BCL6, BCR, BECN1, BIRC5, BMP2, BMP4, BMPR2, BNIP3L, BRCA1, BTK, CAMP, CAPN1, CASP3, CASP9, CAT,
CCL2, CCL20, CCN1, CD36, CD40, CD40LG, CD44, CD82, CDH1, CDH5, CDKN1A, CFL1, CLCN3, CLEC7A, CLU, CP, CPT1A, CRP, CRYAB, CSNK2A1, CTNNB1, CTTN, CXCL14, CXCL8, CYBA,
CYBB, CYC1, CYP2E1, DDIT3, DEDD, DNM2, DRD5, DUOX1, DUOX2, DUSP1, DYRK1B, EDN1, EDNRB, EGF, EGFR, EIF2A, EIF2AK3, ELANE, EP300, EPO, ERBB2, ERBB3, ERCC2, ESR1, ESRRA,
ETV6, EXOG, F2R, F2RL1, F3, FADD, FAS, FASLG, FGF2, FGF7, FGFR2, FLCN, FLOT1, FN1, FOS, FOXM1, FOXO1, FOXO3, FOXO4, FRS2, GADD45GIP1, GFER, GPD2, GPX3, GPX7,
GPX8, GRK4, GSN, GSTA4, GSTM1, H2AX, HAS3, HEPN1, HIF1A, HK2, HK3, HMGA1, HMGB1, HMOX1, HNF4A, HOXD13, HRAS, HSP90AB1, HSPA5, HSPB1, HSPB2, HSPD1, HTR4, HTRA2, HYAL2,
ICAM1, IDH1, IFRD1, IKBKG, IL10, IL18, IL1B, IL2, IL37, IL4R, IL7, ILK, INPP5D, INS, IRS1, ITGA2B, ITGB3, JUN, KAT5, KCNH2, KCNQ4, LDHA, LEP, LEPR, LONP1,
LRRK2, LTB4R2, LTBP1, MAP2K6, MAP3K14, MAP3K5, MAPK1, MAPK14, MAPK3, MAPK7, MAPK8, MAPK8IP1, MERTK, MFF, MICAL1, MIR125B1, MIR328, MIR451A, MMP1, MMP2, MMP9, MPO, MSRB1, MST1, MUC5AC,
MYC, MYOCD, NCF1, NCF1C, NCF4, NFE2, NFE2L2, NFKB1, NLRP3, NNT, NOS3, NOX1, NOX3, NOX4, NOX5, NOXA1, NOXO1, NR1H2, NR1H3, NR3C2, NRF1, NTRK2, NUP98, OLA1, OPRM1,
PAK1, PALB2, PARK7, PDGFB, PDGFRA, PDGFRB, PDK2, PDZK1IP1, PIAS1, PIK3CD, PIK3CG, PKM, PLA2G2A, PLCB1, PLD2, PMAIP1, PPARA, PPARD, PPARG, PPARGC1A, PPP2R1A, PPP2R2B, PPT1, PRDX1, PRDX2,
PRKAA1, PRKAA2, PRKCA, PRKCB, PRKCD, PRKCE, PRKCQ, PRKCZ, PRODH, PRODH2, PSEN1, PSMB9, PSMD10, PTEN, PTGS2, PTK2, PTK2B, PTPN1, PTPN11, PTPN6, RAB27A, RAC1, RALA, RARA, RARRES2,
RASSF1, RELA, RIPK1, ROMO1, ROS1, RPS6KA5, RPS6KB1, RUNX1, RUNX3, S100A8, S100A9, S100B, SBDS, SDC4, SDHA, SELENOW, SENP3, SERPINB5, SERPINE1, SERPINF1, SH3PXD2B, SHC1, SIGLEC9, SIRT3, SLC2A1,
SLC38A1, SNTA1, SOD1, SOD2, SOD3, SQSTM1, SRC, SREBF1, SSH1, STAT3, STC1, SUMO1, SYK, TBXAS1, TEK, TERT, TGFA, TGFB1, TGS1, TIAM1, TIGAR, TLR2, TLR4, TMBIM6, TMSB10,
TNF, TNFAIP3, TNFSF10, TP53, TRAP1, TRPC6, TRPV1, TSPO, TXN, TXNIP, TXNRD1, TXNRD2, UCN, UCP2, UCP3, VCAM1, VDAC1, VDAC3, VEGFA, WRN, XBP1, XDH, XPC, XRCC3, YAP1,
YWHAQ, ZBTB16, ZBTB3, ZNF143

Gene list: ros
